Organism: Homo sapiens
Source: miEAA, GO Annotations indirect mature

microRNAs (212):
hsa-miR-215-5p, hsa-miR-3689d, hsa-miR-1262, hsa-miR-511-3p, hsa-miR-93-5p, hsa-miR-5590-3p, hsa-miR-4667-3p, hsa-miR-424-5p, hsa-miR-28-5p, hsa-miR-3194-5p, hsa-miR-6756-5p, hsa-miR-4430, hsa-miR-5696, hsa-miR-6885-5p, hsa-miR-181a-5p, hsa-miR-17-5p, hsa-miR-3142, hsa-miR-6512-3p, hsa-miR-1245b-5p, hsa-miR-8070, hsa-miR-4801, hsa-miR-103a-3p, hsa-miR-122-5p, hsa-miR-6736-5p, hsa-miR-1250-3p,
hsa-miR-25-3p, hsa-miR-125b-5p, hsa-miR-6868-3p, hsa-miR-520b-3p, hsa-miR-4701-3p, hsa-miR-29a-3p, hsa-miR-520c-3p, hsa-miR-186-5p, hsa-miR-142-5p, hsa-miR-520e-3p, hsa-miR-6803-5p, hsa-miR-5094, hsa-miR-16-5p, hsa-miR-4524a-5p, hsa-miR-340-5p, hsa-miR-513b-5p, hsa-miR-2054, hsa-miR-15a-5p, hsa-miR-130b-5p, hsa-miR-6778-3p, hsa-miR-4651, hsa-miR-193a-3p, hsa-miR-223-5p, hsa-miR-381-5p, hsa-miR-6887-5p,
hsa-miR-6812-3p, hsa-miR-6083, hsa-miR-6849-3p, hsa-miR-3157-3p, hsa-miR-499b-3p, hsa-miR-302c-3p, hsa-miR-101-3p, hsa-miR-1228-3p, hsa-miR-574-5p, hsa-miR-4294, hsa-miR-3135b, hsa-miR-608, hsa-miR-4776-3p, hsa-miR-4632-5p, hsa-miR-3667-3p, hsa-miR-4279, hsa-miR-26b-5p, hsa-miR-454-5p, hsa-miR-3124-3p, hsa-miR-4740-3p, hsa-miR-4723-5p, hsa-miR-19b-3p, hsa-miR-143-5p, hsa-miR-6734-3p, hsa-miR-92a-2-5p,
hsa-miR-6879-5p, hsa-miR-302e, hsa-miR-6735-5p, hsa-miR-4481, hsa-miR-3198, hsa-miR-151a-5p, hsa-miR-4645-3p, hsa-miR-524-5p, hsa-miR-520a-3p, hsa-miR-20a-5p, hsa-miR-6776-5p, hsa-miR-6891-3p, hsa-miR-3927-5p, hsa-miR-4753-5p, hsa-miR-5004-5p, hsa-miR-670-3p, hsa-miR-642a-5p, hsa-miR-1224-5p, hsa-miR-193b-3p, hsa-miR-484, hsa-miR-4309, hsa-miR-526b-3p, hsa-miR-646, hsa-miR-4480, hsa-miR-3922-5p,
hsa-miR-302d-3p, hsa-miR-4472, hsa-miR-2276-3p, hsa-miR-616-3p, hsa-miR-6782-5p, hsa-miR-6817-3p, hsa-miR-8082, hsa-miR-190a-3p, hsa-miR-4696, hsa-miR-1238-3p, hsa-miR-451b, hsa-miR-4658, hsa-miR-1470, hsa-miR-218-5p, hsa-miR-4737, hsa-miR-4796-3p, hsa-miR-6839-5p, hsa-miR-320b, hsa-miR-4722-3p, hsa-miR-5580-3p, hsa-miR-6499-3p, hsa-miR-520f-3p, hsa-miR-192-3p, hsa-miR-6514-5p, hsa-miR-30a-5p,
hsa-miR-155-5p, hsa-let-7a-5p, hsa-miR-4695-3p, hsa-miR-6766-5p, hsa-miR-498-5p, hsa-miR-892b, hsa-miR-6727-3p, hsa-miR-6851-5p, hsa-miR-627-3p, hsa-miR-519d-3p, hsa-miR-4751, hsa-miR-195-5p, hsa-miR-7109-5p, hsa-miR-20b-5p, hsa-miR-4758-5p, hsa-miR-580-5p, hsa-miR-107, hsa-miR-4745-5p, hsa-miR-7843-5p, hsa-miR-6736-3p, hsa-miR-708-3p, hsa-miR-6790-5p, hsa-miR-6072, hsa-miR-4731-3p, hsa-miR-7110-3p,
hsa-miR-3609, hsa-miR-4676-5p, hsa-miR-335-5p, hsa-miR-664b-3p, hsa-miR-6720-5p, hsa-miR-302b-3p, hsa-miR-548ah-5p, hsa-miR-766-3p, hsa-miR-1289, hsa-miR-4710, hsa-miR-106b-5p, hsa-miR-6868-5p, hsa-miR-3652, hsa-miR-504-3p, hsa-miR-331-3p, hsa-miR-192-5p, hsa-miR-589-5p, hsa-miR-497-5p, hsa-miR-6785-3p, hsa-miR-5698, hsa-miR-106a-5p, hsa-miR-9-5p, hsa-miR-373-3p, hsa-miR-520d-5p, hsa-miR-3173-3p,
hsa-miR-409-3p, hsa-miR-3686, hsa-miR-5693, hsa-miR-520d-3p, hsa-miR-18b-3p, hsa-miR-6838-5p, hsa-miR-4436b-3p, hsa-miR-378j, hsa-let-7b-5p, hsa-miR-6873-3p, hsa-miR-575, hsa-miR-6747-3p, hsa-miR-4447, hsa-miR-153-5p, hsa-miR-3925-5p, hsa-miR-32-3p, hsa-miR-6891-5p, hsa-miR-328-5p, hsa-miR-579-3p, hsa-miR-4524b-5p, hsa-miR-6795-5p, hsa-miR-4756-3p, hsa-miR-302a-3p, hsa-miR-874-3p, hsa-miR-6867-5p,
hsa-miR-3919, hsa-miR-6870-5p, hsa-miR-6858-3p, hsa-miR-503-5p, hsa-miR-4446-5p, hsa-miR-4534, hsa-miR-1238-5p, hsa-miR-1976, hsa-miR-372-3p, hsa-miR-128-3p, hsa-miR-7111-5p, hsa-miR-15b-5p

microRNA set: RNA nuclease activity (GO:0004540)
